Structure: ray 3
Species: Caenorhabditis elegans
Database: Alliance of Genome Resources curated wild-type expression
Description: male sensory organ, third from most anterior.
Identifier: WBbt:0006948
Parent terms: is a ray
Child terms with annotated genes: ray 3 left (38); ray 3 right (38)

Genes expressed here (1):
- lgc-35 (Gamma-aminobutyric acid receptor subunit beta): (Nematoda Life Stage, in situ reporter) PMID:25673867

Further genes annotated to more specific terms (38):
- cho-1 (High-affinity choline transporter 1)
- arl-13 (ADP-ribosylation factor-like protein 13B)
- bbs-2 (BBSome complex member bbs-2)
- klp-6 (Kinesin-like protein)
- bbs-8 (Tetratricopeptide repeat protein 8)
- lov-1 (Location of vulva defective 1)
- che-13 (Intraflagellar transport protein che-13)
- unc-17 (Vesicular acetylcholine transporter unc-17)
- plx-2 (Plexin-2)
- pkd-2 (Polycystin-2)
- arl-6 (ADP-ribosylation factor-like protein 6)
- eat-20 (Abnormal pharyngeal pumping eat-20)
- mab-3 (Protein male abnormal 3)
- ceh-13 (Homeobox protein ceh-13)
- stam-1 (Signal transducing adapter molecule 1)
- nphp-4 (uncharacterized protein)
- osm-5 (Intraflagellar transport protein 88 homolog)
- ldb-1 (LIM domain-binding protein 1;LIM interaction domain-containing protein)
- sin-3 (Paired amphipathic helix protein sin-3)
- osm-12 (BBSome complex member bbs-7)
- unc-130 (Forkhead box protein unc-130)
- ins-2 (putative insulin-like peptide beta-type 2)
- che-2 (WD_REPEATS_REGION domain-containing protein)
- mab-20 (Semaphorin-2A)
- mec-6 (Mechanosensory abnormality protein 6)
- cwp-5 (Coexpressed With Polycystins)
- osm-9 (Ion transport domain-containing protein)
- nphp-1 (Nephrocystin-1-like protein)
- mab-7 (Protein male abnormal 7)
- ram-5 (ZP domain-containing protein)
- gly-2 (Alpha-1,6-mannosylglycoprotein 6-beta-N-acetylglucosaminyltransferase)
- sop-3 (Mediator complex subunit 1;Mediator of RNA polymerase II transcription subunit 1.1)
- dmd-3 (Doublesex- and mab-3-related transcription factor dmd-3)
- bbs-5 (BBSome complex member bbs-5)
- mab-21 (Protein male abnormal 21)
- atp-2 (ATP synthase subunit beta, mitochondrial)
- bbs-1 (BBSome complex member BBS1)
- mab-23 (DM domain-containing protein mab-23)
